Organism: Homo sapiens
Source: Harmonizome dataset NURSA Protein-Protein Interactions
Set type: interacting protein
Association: protein-protein associations by co-occurrence of proteins in complexes recovered using IP-MS
Measurement: protein complex by immuno-precipitation followed by mass spectrometry

Genes (8):
- KPNA6 (karyopherin subunit alpha 6)
- NUP153 (nucleoporin 153)
- KIF13A (kinesin family member 13A)
- ESCO2 (establishment of sister chromatid cohesion N-acetyltransferase 2)
- BPIFB6 (BPI fold containing family B member 6)
- GHDC (GH3 domain containing)
- CEP44 (centrosomal protein 44)
- G6PD (glucose-6-phosphate dehydrogenase)

Set: NUP50
nucleoporin 50kDa. The nuclear pore complex is a massive structure that extends across the nuclear envelope, forming a gateway that regulates the flow of macromolecules between the nucleus and the cytoplasm. Nucleoporins are the main components of the nuclear pore complex in eukaryotic cells. The protein encoded by this gene is a member of the FG-repeat containing nucleoporins that functions as a soluble cofactor in importin-alpha:beta-mediated nuclear protein import. Pseudogenes of this gene are found on chromosomes 5, 6, and 14. Two transcript variants encoding different isoforms have been found for this gene. [provided by RefSeq, Jul 2008] (NCBI Entrez Gene Database, 10762)
Link: http://www.ncbi.nlm.nih.gov/gene/10762
